Organism: Homo sapiens
Source: Harmonizome dataset DisGeNET Gene-Disease Associations
Set type: disease
Association: gene-disease associations curated from genetic association studies
Measurement: genetic association by data aggregation from genome-wide association and other genetic association studies

Genes (7):
RFX6 GATA6 SON GLI3 SPECC1L FOXF1 INTU

Set: Gallbladder, Agenesis Of
Link: https://www.disgenet.org/browser/0/1/0/C0266251
